microRNA set: NONHSAG039902
Species: Homo sapiens
Database: miEAA, NPInter mature

microRNAs (2):
hsa-miR-362-5p, hsa-miR-500b-5p
